Organism: Homo sapiens
Source: miEAA, GO Annotations indirect mature

microRNAs (136):
hsa-miR-3613-3p, hsa-miR-4313, hsa-miR-6858-5p, hsa-miR-6824-3p, hsa-miR-3681-3p, hsa-miR-124-3p, hsa-miR-4690-3p, hsa-miR-129-5p, hsa-miR-5582-3p, hsa-miR-1304-5p, hsa-miR-4799-3p, hsa-miR-6797-3p, hsa-miR-1267, hsa-miR-507, hsa-miR-7849-3p, hsa-miR-7150, hsa-miR-330-5p, hsa-miR-5011-3p, hsa-miR-4801, hsa-miR-942-5p, hsa-miR-1225-3p, hsa-miR-6814-5p, hsa-miR-3680-3p, hsa-miR-6827-5p, hsa-miR-4776-3p,
hsa-miR-5588-5p, hsa-miR-216a-3p, hsa-miR-377-3p, hsa-miR-1-3p, hsa-miR-3182, hsa-miR-5685, hsa-miR-4684-3p, hsa-miR-4731-3p, hsa-miR-329-5p, hsa-miR-149-5p, hsa-miR-6895-3p, hsa-let-7d-3p, hsa-miR-5585-5p, hsa-miR-5692a, hsa-miR-607, hsa-miR-106a-3p, hsa-miR-133b, hsa-miR-6795-3p, hsa-miR-3620-3p, hsa-miR-4666b, hsa-miR-211-5p, hsa-miR-3120-5p, hsa-miR-3191-3p, hsa-miR-548ax, hsa-miR-4753-3p,
hsa-miR-3128, hsa-miR-557, hsa-miR-3943, hsa-miR-155-5p, hsa-miR-6873-3p, hsa-miR-4677-5p, hsa-miR-1224-5p, hsa-miR-1207-5p, hsa-miR-6811-5p, hsa-miR-1237-3p, hsa-miR-4328, hsa-miR-3179, hsa-miR-10a-5p, hsa-miR-3147, hsa-miR-181d-3p, hsa-miR-659-3p, hsa-miR-4464, hsa-miR-7110-3p, hsa-miR-29b-2-5p, hsa-miR-3671, hsa-miR-7515, hsa-miR-5589-3p, hsa-miR-6748-3p, hsa-miR-518c-5p, hsa-miR-3619-3p,
hsa-miR-4747-5p, hsa-miR-4763-3p, hsa-miR-4652-3p, hsa-miR-7843-3p, hsa-miR-3915, hsa-miR-19b-3p, hsa-miR-6817-3p, hsa-miR-6864-5p, hsa-miR-6888-3p, hsa-miR-326, hsa-miR-5002-5p, hsa-miR-2115-3p, hsa-miR-4655-5p, hsa-miR-5196-5p, hsa-miR-367-5p, hsa-miR-4720-5p, hsa-miR-10b-5p, hsa-miR-6076, hsa-miR-615-3p, hsa-miR-4425, hsa-miR-1265, hsa-miR-4736, hsa-miR-192-5p, hsa-miR-4743-3p, hsa-miR-6818-3p,
hsa-miR-4689, hsa-miR-6844, hsa-miR-6511b-5p, hsa-miR-192-3p, hsa-miR-548ao-5p, hsa-miR-130b-5p, hsa-miR-593-3p, hsa-miR-103a-2-5p, hsa-miR-1909-3p, hsa-miR-6846-3p, hsa-miR-133a-3p, hsa-miR-450a-1-3p, hsa-miR-8485, hsa-miR-19a-3p, hsa-miR-8055, hsa-miR-7152-3p, hsa-miR-3614-3p, hsa-miR-22-5p, hsa-miR-4748, hsa-miR-2116-5p, hsa-miR-8066, hsa-miR-6803-3p, hsa-miR-335-5p, hsa-miR-3928-3p, hsa-miR-128-3p,
hsa-miR-6764-3p, hsa-miR-486-3p, hsa-miR-6721-5p, hsa-miR-339-5p, hsa-miR-3942-3p, hsa-miR-6722-3p, hsa-miR-3171, hsa-miR-335-3p, hsa-miR-361-5p, hsa-miR-3191-5p, hsa-miR-6089

microRNA set: cellular response to cGMP (GO:0071321)
